GO term: ribitol beta-1,4-xylosyltransferase activity
Species: Gallus gallus
Database: Gene Ontology annotations
Description: Catalysis of the reaction: UDP-D-xylose + D-ribitol 5-phosphate-R = UDP + beta1,4-xylosyl-D-ribitol 5-phosphate-R.
Identifier: GO:0120053
Parent terms: is a UDP-xylosyltransferase activity
Aspect: molecular function
Evidence codes: IBA biological aspect of ancestor; IEA electronic annotation

Genes annotated directly (1):
- RXYLT1 (ribitol xylosyltransferase 1): enables, IEA; IBA
